GATA3 (GATA binding protein 3)
Homo sapiens, ChEA3, Enrichr query co-occurrence library

Content: the 300 genes that most often appear with the factor in gene lists submitted for enrichment analysis

Co-occurring genes (298):
FOS, MYC, EGR1, BHLHE40, KLF4, NCOA3, JUN, CCND1, AURKB, ID2, FOXA1, ETS1, TINAGL1, GATA2, ESR1, LEF1, CDKN1A, ID3, CXCR4, NR2F2, DDIT4, ID1, ATF3, PXDN, PRDM1,
PTP4A3, PPARG, KRT18, FZR1, RUNX1, CYP1B1, THBS1, MYB, AHNAK, SOX9, ANXA1, CXCL10, LRIG1, PTGS2, HOOK2, KLF6, CD44, COL1A1, DDR2, KRT19, FN1, DUSP6, TBX3, HSPB1, DUSP12,
ANXA2, TFAP2A, EPCAM, STAT1, VIM, DUSP4, MAFB, DLEC1, EPAS1, KIT, CXXC1, IGFBP3, FGFR2, SGK1, XBP1P1, KRT8, LGALS3, TXNIP, CELSR1, CCL2, IER3, MEIS1, IGFBP5, RGS2, ATP1B1,
NFKBIA, CITED2, GATD3, SOX4, LGALS1, JUNB, CSTB, CEBPA, HOOK1, TNFAIP3, ARL4C, IRF1, SMIM29, PLK2, CXCL12, BCL2, CEBPB, TGFBI, SOX2, CCN1, PLPPR3, SMAD3, CCND2, FOXC1, HHAT,
SOCS2, BTG2, MAF, TSC22D3, FGFR1, BCL6, NRP1, IRX3, ARID5B, NOTCH1, SERPINB8, PRSS23, PIK3R1, RORA, PHLDA1, EGFR, IL7R, PTGER4, IRS1, CA2, ZFP36, SATB1, NDRG1, ALCAM, TPM1,
ICAM1, GDF15, NR4A2, CEBPD, MECOM, CD9, BTG1, TCF7L2, CCN2, EFNA1, CLU, NR3C1, TFAP2C, REXO2, GADD45B, STAT3, NRIP1, IGF1R, GSN, TNFSF10, CAV1, VAV3, EGR2, BCL11B, RUNX3,
EPHA4, DSP, MRTFA, TGFBR3, GATA6, ZFP36L1, TACSTD2, RXRA, HMOX1, GJA1, BMP4, DUSP5, S100A10, FHL2, RHOB, PMAIP1, ELF3, ADM, FOSL2, CD24, EDN1, SERPINE1, S100A6, KRT7, STC2,
PRNP, MME, GBP2, KLF5, DKK1, ZFHX3, AKR1B1, SPARC, ETS2, BAMBI, TIMP3, ACKR3, PRKCH, SNAI2, ZFP36L2, GNAS, MEF2C, COL1A2, MLF2, SDC4, TGFBR2, HIF1A, COL4A1, IGFBP4, PBX1,
COL5A1, TGM2, INPP4B, ITM2C, MUC1, EFNB2, TIAM1, EFNA2, DHRS3, BASP1, TGFB2, ID4, MSX2, BCL11A, C3, NFIA, IFITM1, MT2A, EBF1, CD74, GPRC5A, SEMA3C, ADRB2, SOCS3, VSIG2,
PDGFRA, EOMES, SLC7A5, TRPS1, PKN1, CCL5, MEIS2, TRAF3, EFEMP1, ERBB3, NR4A1, BCL3, AQP3, CHEK2, LGALS13, RRM2, AHR, FOSB, MMP2, ZBTB16, CDK6, BMP2, FOXO3, DPP4, S100A4,
NFIB, IRS2, SYTL2, PMEPA1, F2R, CPA4, NFKBIZ, IGFBP2, SERPINE2, COL3A1, S100A11, FYN, VEGFA, FST, FOXO1, LCK, WNT5A, GADD45A, SFRP1, RUNX2, CD55, CTDSP2, ARHGDIB, IFITM3, TNC,
HSPA8, EGLN3, CRIM1, CDK1, PERP, CCR7, AMIGO2, VDR, LPAR1, FLNB, RASGRP1, TOP2A, ACTB, B2M, SPINT2, ASS1, LOXL2, IRF7, APOE, ANXA3, CNTN1, OSER1, EMP1
